Mucopolysacchariduria
Homo sapiens, Harmonizome dataset DisGeNET Gene-Phenotype Associations

Excessive amounts of mucopolysaccharide in the urine. (Human Phenotype Ontology, HP_0008155)

Link: https://www.disgenet.org/browser/0/1/0/C4024726
Set type: phenotype
Association: gene-phenotype associations curated from genetic association studies
Measurement: genetic association by data aggregation from genome-wide association and other genetic association studies

Genes (7):
FUCA1, GNPTAB, GUSB, IDUA, NAGLU, PIK3C2A, SUMF1
